microRNA set: Eukaryotic Transcription Initiation
Species: Homo sapiens
Database: miEAA, miRPathDB WikiPathways mature

microRNAs (4):
- hsa-miR-200c-5p
- hsa-miR-30a-5p
- hsa-miR-550a-3p
- hsa-miR-6757-5p
